P1.p
Caenorhabditis briggsae, WormBase anatomy annotations

descendent cell of P1, posterior

Identifier: WBbt:0006889
Parent terms: is a post-embryonic cell

Genes expressed here (1):
- Cbr-catp-1 (Protein CBR-CATP-1): WBPaper00029059
